OXOTREMORINE
Homo sapiens, Probes & Drugs

Targets (14):
- CYP2C19 (cytochrome P450 family 2 subfamily C member 19): biochemical pActivity 6.8
- CYP2D6 (cytochrome P450 family 2 subfamily D member 6 (gene/pseudogene)): biochemical pActivity 5.1
- BLM (BLM RecQ like helicase): biochemical pActivity 7.6
- CYP1A2 (cytochrome P450 family 1 subfamily A member 2): biochemical pActivity 4.5
- ARRB1 (arrestin beta 1): biochemical pActivity 6.24
- ACHE (acetylcholinesterase (Yt blood group)): biochemical pActivity 7.3
- GPM3: biochemical pActivity 6.61
- MACHR-A: biochemical pActivity 4.69
- CHRM3 (cholinergic receptor muscarinic 3): biochemical pActivity 6.03
- CHRM5 (cholinergic receptor muscarinic 5): biochemical pActivity 6.03
- CHRM1 (cholinergic receptor muscarinic 1): biochemical pActivity 6.03
- CYP2C9 (cytochrome P450 family 2 subfamily C member 9): biochemical pActivity 5.7
- CHRM4 (cholinergic receptor muscarinic 4): biochemical pActivity 6.03
- CHRM2 (cholinergic receptor muscarinic 2): biochemical pActivity 6.03
